Disease: autosomal dominant intellectual developmental disorder 72
Species: Rattus norvegicus
Database: Rat Genome Database disease ontology annotations
Description: An autosomal dominant intellectual developmental disorder characterized by developmental delay, predominant speech delay, autistic or attention-deficit/hyperactivity disorder features, overfriendliness, generalized hypotonia, overweight/obesity, and dysmorphic features that has material basis in heterozygous mutation in the SRRM2 gene on chromosome 16p13.
Identifier: DOID:0061045
Synonyms: intellectual developmental disorder, autosomal dominant 72; MRD72
Parent terms: is a autosomal dominant intellectual developmental disorder
Evidence codes: ISO sequence orthology

Genes annotated directly (1):
- Srrm2 (serine/arginine repetitive matrix 2): ISO from OMIM; ISO from ClinVar PMID:25741868
